Organism: Homo sapiens
Source: Harmonizome dataset GO Molecular Function Annotations 2023
Set type: molecular function
Association: gene-molecular function associations from curated gene annotations
Measurement: association by literature curation

Genes (78):
KISS1R, VIPR2, GPR37, OPRD1, GPR171, HCRTR1, EDNRB, OPRK1, NMBR, MCHR1, BRS3, CYSLTR2, PRLHR, GPR83, MAS1L, CCKBR, UTS2R, NPY6RP, LTB4R, NPFFR1, HCRTR2, GHRHR, OXTR, GPR32P1, FPR3,
RXFP4, VIPR1, AVPR1A, GALR1, FPR2, CRHR2, APLNR, AVPR2, ADCYAP1R1, NMUR1, MC3R, MC1R, GPR37L1, MC4R, EDNRA, NLRP6, CCKAR, NPR1, NPSR1, MCHR2, CYSLTR1, BDKRB1, S1PR2, SORCS3, INPP5K,
MC5R, GCGR, GIPR, SCTR, FBXW7-AS1, GPR84, GLP2R, OPRL1, MLNR, FPR1, GLP1R, NPY1R, MAS1, MC2R, SORCS1, CRHR1, GPR32, LTB4R2, SORCS2, BDKRB2, RXFP3, PTH2R, NPR3, AVPR1B, GRPR,
GPR151, CX3CR1, PTH1R

Gene set: G protein-coupled peptide receptor activity
Combining with a peptide and transmitting the signal across the membrane by activating an associated G-protein; promotes the exchange of GDP for GTP on the alpha subunit of a heterotrimeric G-protein complex. (Gene Ontology, GO_0008528)
Link: http://amigo.geneontology.org/amigo/term/GO:0008528
